# got2

Organism: Homo sapiens
Source: Harmonizome dataset GeneRIF Biological Term Annotations
Set type: biological term
Association: gene-biological term associations from literature-supported statements describing functions of genes
Measurement: association by literature curation

glutamic-oxaloacetic transaminase 2, mitochondrial. Glutamic-oxaloacetic transaminase is a pyridoxal phosphate-dependent enzyme which exists in cytoplasmic and inner-membrane mitochondrial forms, GOT1 and GOT2, respectively. GOT plays a role in amino acid metabolism and the urea and tricarboxylic acid cycles. The two enzymes are homodimeric and show close homology. Two transcript variants encoding different isoforms have been found for this gene. [provided by RefSeq, Oct 2013] (NCBI Entrez Gene Database, 2806)

Genes (4):
GPT, GOT1, GOT2, PLTP
